Gene set: MP0003878 abnormal ear physiology
Species: Mus musculus
Database: Enrichr library MGI Mammalian Phenotype Level 3
Set type: genes associated with a phenotype

Genes (396):
Agtpbp1, Tecta, Ate1, Coch, TMGC62, Alms1, Slc4a11, Adra2c, Fbxo11, Nav2, Kcnq1, Drd3, Fgfr1, Ntsr1, TMGC42, RGSC901, Ahl2, Parp1, TMGC60, Ptprq, Tmod2, Glra1, Cplx1, Barhl1, Fign,
Tyrp1, Sall1, Slc19a2, Tfap2a, Chrna10, Whrn, Otog, Strc, Mecom, Atf7, Cs, SNOL, SBSE, B3galt2, Atf2, Cirsr, TMGC11, Hoxb1, RGSC190, Lrrc4, Plp1, Cldn11, RGSC1015, Chrnb3,
Gabra1, Bmp4, Pax8, Lyst, Ngfr, Cacna1d, Htr1b, Mmp14, Prodh, Slc2a3, Sall4, Bsnd, Cldn9, Cadps2, Foxp2, Arsb, Foxi1, Cys1, Pou4f2, Slc6a5, Tectb, Septin5, Atp8b1, Emx2, Npr3,
Mcoln3, Gjc3, RGSC785, Mid1, Gusb, Gjb2, COMPAS, Ctnnb1, Neurod1, Phl2, Sox2, Gy, Ap3d1, PGO, Ush2a, Otof, NMF391, Dst, RGSC920, RGSC788, Fbxo2, Nlgn3, Slc12a2, Psap, Bdnf,
Tshr, Ahl3, Cmah, sy, Abca2, Spry2, Ntrk2, Pcdh15, Calca, Acan, Ptprg, Ndufs4, Mkks, Mir96, TMGC36, NMF172, Trpa1, Slc4a2, Col11a2, Fgf9, Thrb, Ush1c, Trp73, Esr2, Ptger1,
Dusp6, Tnfrsf11b, Abl2, Zic2, Lrp2, Snap25, Axin1, BDD, NUR9, Ephb2, Grin1, Adra1d, Slc17a8, Dnm1, Gpx1, TMGC52, Map1a, Casp3, Wdr1, TMGC38, RGSC1771, Kcnh5, Tyrobp, Lama2,
RGSC252, Ush1g, Cyba, BONA, RGSC376, Myo6, NMF370, Fmr1, Ntsr2, RGSC796, Nf2, Col4a4, Vps13a, Nxph3, Plcg1, Emx1, Adgrv1, Bak1, Glrb, Tub, Gfi1, Duox2, Psen1, Grid1, Slc6a1,
Otos, Asic3, Bbs2, Itgb4, Fgf3, Gria3, Ireb2, Dmd, Ntng2, Slc26a5, Plcb1, Col1a1, Six1, Bloc1s5, RGSC114, Gsdme, Irs1, Efnb2, MIX, PADO, Kcna1, Grik5, Slc12a7, S1pr2, Sobp,
Gabra5, Golga1, Ptn, BRO, Hpn, RGSC225, Rdx, MGE, Bloc1s6, HKP, Col4a3, RGSC469, Disc1, Sh3pxd2b, Col9a1, Pstpip2, NIHLS1, WHLL, Hcn2, Bmp2, Kit, Start2, Grid2, Lamc2, RGSC558,
Tmie, Qki, Agtr2, Dnah5, Tpi1, Csf1r, TMGC63, TMGC44, Atp2b2, Bsn, Prex2, Myo3a, Rnf103, Mpv17, Kcnq4, Gdf6, TMGC20, Fas, Sod1, Usp53, TMGC64, Mdk, NMF110, Rag1, Dvl1,
E2f4, COSA, Prkra, Arsa, Cacng2, Alg10, Mbp, Slc26a4, Cacna1b, Idua, Ppargc1a, TMGC65, Espn, Sptbn4, Slc1a3, Ctnna2, Cacna2d3, Ckmt1, Rxra, Eya4, RGSC95, Cdkn1a, Pou3f4, Gabrb2, Asic2,
NIHLR1, Kcne1, Nfkb1, Start1, Notch3, Otop1, Nipbl, Gjb6, RGSC1152, Slc17a5, Mitf, Cldn14, Nox3, Mecp2, NUR22, Cyp19a1, Tmc1, TMGC66, RGSC513, Egr2, Ucn, Large1, Chd7, Il22, TMGC46,
Aqp4, Kcnma1, Gipc3, Calb1, Myo1c, Cdh23, Chrna9, Slc30a4, Fgfr3, Nog, TMGC54, Gabrb3, Tomt, Esrrg, Il17rd, Myo15a, Actg1, Fzd4, Vdr, Gng7, Oprl1, Cdkn2d, Trpv4, RBA, Pou4f3,
Cdkn1b, Polg, Lmx1a, Ckb, Csf1, Npas3, Scn8a, Bmp5, Rb1, RGSC1547, TMGC47, Clic5, Tbx1, Myh9, Cby1, Thra, Naglu, Myo7a, LAMB, Fgf8, Phex, vc, RGSC639, Phl1, RGSC524,
Myc, Dnajc5, TMGC59, Esrrb, RGSC852, Wnt1, Dlx1, TMGC53, Pjvk, Drd2, SALR, Ndp, Hexa, Grxcr1, Clrn1, Apoe, Gabra3, Fyn, Nr2f1, Slc4a7, Lhfpl5, Sp4, Ednrb, Fscn2, Abcb1a,
Drd1, Col2a1, Gata3, Nr4a3, Loxhd1, Scarb2, NMF118, Kcnj10, Eya1, TMGC37, Myd88, RGSC850, Lats2, RGSC670, Ocm, Prkn, Epm2a, Fos, DFB, Slc17a7, Igf1, Slc12a6, Srrm4
